# developmental and epileptic encephalopathy 43

Organism: Homo sapiens
Source: Rat Genome Database disease ontology annotations
Evidence codes: IAGP association of genotype and phenotype

A developmental and epileptic encephalopathy characterized by onset in the first year of life of seizures, global developmental delay, and mild to moderate intellectual disability that has material basis in heterozygous mutation in the GABRB3 gene on chromosome 15q11.

Genes annotated directly (1):
- GABRB3 (gamma-aminobutyric acid type A receptor subunit beta3): IAGP from ClinVar; IAGP from ClinVar PMID:23934111; IAGP from ClinVar PMID:25741868; 2 more | susceptibility, IAGP from OMIM

Identifier: DOID:0080447
Synonyms: DEE43; early infantile epileptic encephalopathy 43; EIEE43
Parent terms: is a early infantile epileptic encephalopathy; is a autosomal dominant disease; is a developmental and epileptic encephalopathy
